microRNA set: Metabolism of carbohydrates
Species: Homo sapiens
Database: miEAA, miRPathDB Reactome mature

microRNAs (7):
hsa-miR-3134, hsa-miR-4536-3p, hsa-miR-484, hsa-miR-615-3p, hsa-miR-635, hsa-miR-6716-5p, hsa-miR-941
